# osteogenesis imperfecta type 21

Organism: Danio rerio
Source: Alliance of Genome Resources disease annotations
Evidence codes: IEA electronic annotation

An osteogenesis imperfecta characterized by multiple fractures that often occur after minor trauma, disproportionate short stature, and scoliosis that has material basis in homozygous or compound heterozygous mutation in KDELR2 on chromosome 7p22.1.

Associated genes (2):
- kdelr2a (KDEL endoplasmic reticulum protein retention receptor 2a): implicated via orthology, IEA based on KDELR2 (Hsa)
- kdelr2b (KDEL endoplasmic reticulum protein retention receptor 2b): implicated via orthology, IEA based on KDELR2 (Hsa)

Identifier: DOID:0112201
Synonyms: OI21; osteogenesis imperfecta type XXI
Parent terms: is a autosomal recessive disease; is a osteogenesis imperfecta
